# Decreased Bone Trabecular Spacing MP:0013631

Organism: Mus musculus
Source: Enrichr library MGI Mammalian Phenotype Level 4 2024
Set type: genes associated with a phenotype
Resource: http://www.informatics.jax.org/

Genes (21):
- Mir185 (microRNA 185)
- Clcn7 (chloride channel, voltage-sensitive 7)
- Ibsp (integrin binding sialoprotein)
- Selenow (selenoprotein W)
- Spon1 (spondin 1, (f-spondin) extracellular matrix protein)
- Sfrp4 (secreted frizzled-related protein 4)
- Slc24a3 (solute carrier family 24 (sodium/potassium/calcium exchanger), member 3)
- Ager (advanced glycosylation end product-specific receptor)
- Col1a1 (collagen, type I, alpha 1)
- Nbr1 (NBR1, autophagy cargo receptor)
- Lrp4 (low density lipoprotein receptor-related protein 4)
- Socs2 (suppressor of cytokine signaling 2)
- F2r (coagulation factor II thrombin receptor)
- Tnfrsf11a (tumor necrosis factor receptor superfamily, member 11a, NFKB activator)
- Zfp467 (zinc finger protein 467)
- Mir188 (microRNA 188)
- Snx10 (sorting nexin 10)
- Sqstm1 (sequestosome 1)
- Lgals3 (lectin, galactose binding, soluble 3)
- Idua (iduronidase, alpha-L)
- Pcdh7 (protocadherin 7)
